ZNF778 (zinc finger protein 778)
Homo sapiens, ChEA3 tissue library, upper GI

Content: genes co-expressed with the factor in samples of this tissue

Co-expressed genes (300):
FIGNL2, H2BP1, H2BP2, ITGAL, SLC25A1P5, RP11-10G12.2, CCDC85C, KIAA1614, MRPL46, MNT, DNASE1L2, TRIM25, ARMC5, EIF2AK3, SPDYE15, WDR81, CH17-385C13.2, MLYCD, SLC45A4, ZNF710, RP5-875O13.7, CSPG4P10, CASTOR2, DENND11, PDXDC2P,
CD48, RTL1, CSNK2A3, RP1-47A17.1, RP11-505K9.4, H2AC7, CTTNBP2NL, TMEM71, KLHL11, SKINT1L, CHST4, TPSD1, RP11-213G2.1, NEURL4, LINC02881, MMP24OS, AC005795.1, CH17-60O17.7, IGHD, PTPRQ, RP3-468K18.7, TPSB2, ACKR5, RP11-557J10.3, MDM2,
ABC13-47488600E17.1, H2BC6, CEACAM3, CTB-187L3.1, IGHV3OR16-13, GTF2IP3, ZNF209P, LONRF2P2, RP11-198M15.1, NUDT19P5, AC027612.4, RP11-341D18.5, ZNF57, PBX2P1, H3-7, RP11-259G18.1, NDRG2, SPATA31H1, SYCE1, NT5C1B, TBC1D14, RP11-815J4.6, FLVCR2, FRG1FP, OGFRL1,
HNRNPMP1, PPP1R9B, SYPL2, RP13-383K5.4, IL6STP1, ATP5F1AP2, BRI3BP, CTC-429P9.4, RP11-123K3.4, SMIM2, HAPSTR1, XYLT1, RP11-51L5.7, SP140, ZNF316, CDK3, DPH3P1, PPP1R2, CSPG4P5, RAET1G, MAST3, PINK1, TMPRSS6, E2F4, IKZF1,
CTD-2370N5.3, RASA4DP, CHFR, INSL3, MLIP, CSNK1G1, LGALS9B, NCR3LG1, CAMTA2, ARHGEF37, RPL6P27, RP11-611O2.3, RP11-475I24.9, FAM184B, ZNF337, ADGRE1, PEBP4, FAM238A, BEND3P3, BMS1P7, CPEB2, PTCHD3P1, PRAC2, PKD1L3, TTN,
OR6F1, FAM91A1, UBE2L2, AC004381.8, VSIG8, HSFY2, DPPA2P4, IGHGP, RP11-100G15.12, SPDYE18, GCSHP3, TPTE2, SPDYE2B, RPSAP65, DRC11L, RP11-132M7.2, SAA2, WHR1B, ANKRD18CP, OR5BK1P, OOSP1, ANTXRLP1, HHATL, RP11-702H23.2, SFTA3,
TRGV2, RP11-184J23.2, RP11-84A14.6, GPR79P, BP-2171C21.2, RP11-50E11.2, RP11-231I13.2, OR7E28P, RBMY2CP, RBMY2DP, MCM9, MAL2, KRT18P34, RP4-614O4.11, CTD-2285G11.1, AP005242.1, AF001550.9, RP11-403I13.9, CYP4A26P, ACOT6, CEACAM20, DEFB109B, PPP1R2P1, CTC-250P20.2, SIGLEC22P,
ANKRD20A17P, AC114737.3, NBPF5P, BMS1P21, AC003958.1, KRT41P, HPD, AC007272.3, TRGV4, RP11-369J21.13, RP11-69H7.2, RP11-402G3.3, ANTXRL, KRT8P47, RP11-1036E20.7, RP3-511B24.5, AQP2, CLDN34, AC096579.13, CTD-2547E10.6, RP11-96A1.4, SYT14P1, RP11-141C7.5, RP13-210D15.9, RP11-885B4.2,
GRIFIN, RP11-58C22.1, RP11-23J9.6, FAM90A12, KRTAP5-2, TRBV27, PRSS51, MT1DP, RBMY2BP, SAA4, AC007389.1, PFN1P10, C5orf67, FAM25BP, FRG2KP, AC010642.2, ZNF705EP, TRGV1, RP11-1221G12.2, RP11-15B24.3, KRT18P60, PCBP2P1, AL450992.6, RP11-157L3.6, ST3GAL1P1,
IGKJ2, RP11-645C24.4, CYP2G1P, MED28P7, RP11-119D9.4, OR5BT1P, MRPS6P2, RP11-403P17.5, UMOD, AC131097.4, RP11-303G3.6, AGAP13P, IGKV1D-33, RP11-690I21.3, TMSB4XP6, RP11-193F5.4, C3orf85, RP11-274B21.13, PARP4P3, OR52V1P, SNX18P26, RPL29P23, XXBAC-BPG181B23.6, OR1H1P, TSSK2,
IGKJ1, SIGLEC6, UBE2L4, PGBD4P3, RP11-392E22.5, TUBA3E, CH17-478G19.2, PDZK1P1, RP11-440I14.4, IMPA1P1, RP11-236F9.2, CSPG4P13, TSSK1B, SAA2-SAA4, NUP210P3, RP3-465N24.5, RP11-119F19.4, RP5-1065J22.4, IFITM4P, XXBAC-BPG32J3.20, TRGV5, TRGV3, RP5-1173I20.1, RPL23AP51, AP002884.2,
MAGEB17, MYBPC1, AC027682.1, OR6E1P, LDC1P, RNY4P13, REG3G, RP11-508N22.9, HCG22, RPL23AP1, CTD-2313N18.7, AC018804.6, RP11-55J15.2, AC243587.1, HMGN2P5, RAB40AL, PARGP1, CYP4F25P, RP4-631H13.6, RP11-495P10.10, BMS1P3, RP11-73B2.6, YTHDF3, IGKJ4, OR8T1P
